# spermidine metabolic process

Organism: Schizosaccharomyces pombe
Source: Gene Ontology annotations
Aspect: biological process
Evidence codes: IBA biological aspect of ancestor

The chemical reactions and pathways involving spermidine, N-(3-aminopropyl)-1,4-diaminobutane.

Genes annotated directly (1):
- dys1 (eIF-5A-deoxyhypusine synthase): involved in, IBA

Further genes annotated to more specific terms (2):
- spe2 (adenosylmethionine decarboxylase Spe2)
- srm1 (spermidine synthase)

Identifier: GO:0008216
Synonyms: spermidine metabolism
Parent terms: is a polyamine metabolic process
Child terms with annotated genes: spermidine biosynthetic process (2)
